Organism: Rattus norvegicus
Source: miEAA, GO Annotations indirect mature

microRNAs (6):
rno-miR-150-5p, rno-miR-181a-5p, rno-miR-30a-5p, rno-miR-30b-5p, rno-miR-30c-5p, rno-miR-34a-5p

microRNA set: regulation of tissue remodeling (GO:0034103)
